Organism: Homo sapiens
Source: miEAA, GO Annotations indirect mature

microRNAs (272):
hsa-miR-4661-5p, hsa-miR-33a-3p, hsa-miR-134-3p, hsa-miR-4672, hsa-miR-202-3p, hsa-miR-4654, hsa-miR-761, hsa-miR-330-3p, hsa-miR-1200, hsa-miR-3157-5p, hsa-miR-1470, hsa-let-7b-5p, hsa-miR-885-3p, hsa-miR-6875-3p, hsa-miR-892a, hsa-miR-940, hsa-miR-4659b-3p, hsa-miR-3615, hsa-miR-6782-5p, hsa-miR-1185-2-3p, hsa-miR-1307-3p, hsa-miR-6749-3p, hsa-miR-423-5p, hsa-miR-363-3p, hsa-miR-31-5p,
hsa-miR-1250-3p, hsa-miR-3667-3p, hsa-miR-3934-5p, hsa-let-7f-5p, hsa-miR-4638-5p, hsa-miR-6833-3p, hsa-miR-215-3p, hsa-miR-6850-3p, hsa-miR-4288, hsa-miR-3120-5p, hsa-miR-145-3p, hsa-miR-409-3p, hsa-miR-4793-3p, hsa-miR-3187-5p, hsa-miR-1234-3p, hsa-miR-548u, hsa-miR-7977, hsa-miR-4693-5p, hsa-miR-922, hsa-miR-29a-5p, hsa-miR-4252, hsa-miR-196b-5p, hsa-miR-7855-5p, hsa-miR-6832-5p, hsa-miR-486-3p,
hsa-miR-125a-3p, hsa-miR-215-5p, hsa-miR-3065-5p, hsa-miR-3170, hsa-miR-7515, hsa-miR-34a-5p, hsa-miR-32-5p, hsa-miR-4722-3p, hsa-miR-6716-5p, hsa-miR-449a, hsa-miR-6720-5p, hsa-miR-7110-3p, hsa-miR-5694, hsa-miR-6512-3p, hsa-miR-299-5p, hsa-miR-6855-5p, hsa-miR-4458, hsa-miR-300, hsa-miR-6864-3p, hsa-miR-632, hsa-miR-1976, hsa-miR-5591-3p, hsa-miR-8087, hsa-miR-6817-3p, hsa-miR-3927-3p,
hsa-miR-4740-3p, hsa-miR-7846-3p, hsa-miR-218-5p, hsa-miR-608, hsa-miR-3913-5p, hsa-miR-4650-3p, hsa-miR-98-3p, hsa-miR-3529-5p, hsa-miR-6773-3p, hsa-miR-3184-5p, hsa-miR-3670, hsa-miR-21-5p, hsa-miR-6748-3p, hsa-miR-4427, hsa-miR-6511b-5p, hsa-miR-450a-1-3p, hsa-miR-6506-5p, hsa-miR-3179, hsa-miR-498-5p, hsa-miR-6126, hsa-miR-1231, hsa-miR-6778-3p, hsa-let-7i-5p, hsa-miR-148b-3p, hsa-miR-214-5p,
hsa-miR-500a-3p, hsa-miR-4322, hsa-miR-6741-3p, hsa-miR-194-3p, hsa-miR-766-3p, hsa-miR-302f, hsa-miR-1324, hsa-miR-98-5p, hsa-miR-25-3p, hsa-miR-193b-3p, hsa-miR-3154, hsa-miR-7849-3p, hsa-miR-192-5p, hsa-let-7e-5p, hsa-miR-383-3p, hsa-miR-1827, hsa-miR-7703, hsa-miR-6849-3p, hsa-miR-519d-3p, hsa-miR-5189-5p, hsa-miR-4794, hsa-miR-324-5p, hsa-miR-6893-5p, hsa-miR-6811-3p, hsa-miR-4710,
hsa-miR-6864-5p, hsa-miR-5187-3p, hsa-let-7b-3p, hsa-miR-324-3p, hsa-miR-4448, hsa-miR-6873-3p, hsa-miR-658, hsa-miR-93-5p, hsa-miR-6833-5p, hsa-miR-92b-3p, hsa-miR-3192-5p, hsa-miR-4291, hsa-miR-4491, hsa-miR-30c-5p, hsa-miR-1912-3p, hsa-miR-4657, hsa-miR-7107-5p, hsa-miR-3936, hsa-miR-4519, hsa-miR-532-3p, hsa-miR-6811-5p, hsa-miR-6808-5p, hsa-miR-6868-3p, hsa-miR-379-5p, hsa-miR-4296,
hsa-miR-214-3p, hsa-miR-4753-3p, hsa-miR-27a-5p, hsa-let-7d-5p, hsa-miR-7111-3p, hsa-miR-3124-3p, hsa-miR-150-5p, hsa-miR-877-3p, hsa-miR-3672, hsa-miR-17-5p, hsa-miR-6513-5p, hsa-miR-4482-5p, hsa-miR-615-3p, hsa-miR-4722-5p, hsa-miR-4789-5p, hsa-miR-4680-3p, hsa-miR-642a-5p, hsa-miR-4314, hsa-let-7f-1-3p, hsa-miR-3190-3p, hsa-miR-887-5p, hsa-miR-130b-5p, hsa-miR-34c-5p, hsa-miR-5699-3p, hsa-let-7g-5p,
hsa-miR-222-3p, hsa-miR-129-5p, hsa-miR-5590-3p, hsa-miR-484, hsa-miR-142-5p, hsa-miR-664a-5p, hsa-miR-4268, hsa-miR-196a-3p, hsa-miR-3156-3p, hsa-miR-4666a-3p, hsa-miR-4651, hsa-miR-619-5p, hsa-miR-3192-3p, hsa-miR-5683, hsa-miR-939-3p, hsa-miR-3920, hsa-miR-6734-3p, hsa-miR-6772-3p, hsa-miR-367-3p, hsa-miR-4324, hsa-miR-4318, hsa-miR-193b-5p, hsa-miR-561-3p, hsa-miR-627-3p, hsa-miR-7161-5p,
hsa-miR-6513-3p, hsa-miR-1285-3p, hsa-miR-4475, hsa-let-7a-3p, hsa-miR-4768-5p, hsa-miR-3122, hsa-miR-4659a-3p, hsa-miR-548at-5p, hsa-let-7a-5p, hsa-miR-26a-5p, hsa-miR-4769-5p, hsa-miR-6755-3p, hsa-miR-4646-5p, hsa-let-7c-5p, hsa-miR-5089-5p, hsa-miR-508-5p, hsa-miR-3130-5p, hsa-miR-6727-3p, hsa-miR-6809-3p, hsa-miR-4667-3p, hsa-miR-30a-5p, hsa-miR-612, hsa-miR-20b-5p, hsa-miR-1294, hsa-miR-20a-5p,
hsa-miR-204-3p, hsa-miR-6860, hsa-miR-8055, hsa-miR-449b-5p, hsa-miR-4768-3p, hsa-miR-6768-5p, hsa-miR-4635, hsa-miR-8062, hsa-let-7f-2-3p, hsa-miR-576-3p, hsa-miR-3934-3p, hsa-miR-4500, hsa-miR-596, hsa-miR-106b-5p, hsa-miR-153-5p, hsa-miR-764, hsa-miR-1-3p, hsa-miR-6890-5p, hsa-miR-4301, hsa-miR-4279, hsa-miR-23b-3p, hsa-miR-544b, hsa-miR-181a-5p, hsa-miR-4451, hsa-miR-96-5p,
hsa-miR-155-5p, hsa-miR-219b-3p, hsa-miR-3619-5p, hsa-miR-6743-5p, hsa-miR-6831-5p, hsa-miR-1295b-5p, hsa-miR-92a-3p, hsa-miR-381-3p, hsa-miR-4634, hsa-miR-1185-1-3p, hsa-miR-4265, hsa-miR-500b-3p, hsa-miR-383-5p, hsa-miR-1914-5p, hsa-miR-6514-3p, hsa-miR-661, hsa-miR-6747-3p, hsa-miR-4762-3p, hsa-miR-24-3p, hsa-miR-4421, hsa-miR-3200-3p, hsa-miR-4688

microRNA set: somatic hypermutation of immunoglobulin genes (GO:0016446)
